Organism: Homo sapiens
Source: miEAA, miRTarBase mature

microRNAs (32):
hsa-miR-181b-2-3p, hsa-miR-181b-3p, hsa-miR-196a-5p, hsa-miR-204-5p, hsa-miR-20a-5p, hsa-miR-211-5p, hsa-miR-32-5p, hsa-miR-4257, hsa-miR-4287, hsa-miR-4420, hsa-miR-4469, hsa-miR-4474-3p, hsa-miR-4503, hsa-miR-4504, hsa-miR-4685-3p, hsa-miR-4713-5p, hsa-miR-4720-3p, hsa-miR-497-3p, hsa-miR-515-5p, hsa-miR-519d-5p, hsa-miR-519e-5p, hsa-miR-5695, hsa-miR-629-3p, hsa-miR-653-3p, hsa-miR-6743-3p,
hsa-miR-6792-5p, hsa-miR-6822-3p, hsa-miR-6832-3p, hsa-miR-6867-3p, hsa-miR-7113-3p, hsa-miR-760, hsa-miR-8057

microRNA set: ZNF398
